# isoleucyl-tRNA aminoacylation

Organism: Pseudomonas aeruginosa PAO1
Source: Gene Ontology annotations
Aspect: biological process
Evidence codes: IBA biological aspect of ancestor; IEA electronic annotation

The process of coupling isoleucine to isoleucyl-tRNA, catalyzed by isoleucyl-tRNA synthetase. The isoleucyl-tRNA synthetase is a class-I synthetase. The activated amino acid is transferred to the 2'-OH group of a isoleucine-accetping tRNA. The 2'-O-aminoacyl-tRNA will ultimately migrate to the 3' position via transesterification.

Genes annotated directly (1):
- ileS (isoleucine--tRNA ligase): involved in, IEA; IBA

Identifier: GO:0006428
Parent terms: is a tRNA aminoacylation for protein translation
